microRNA set: CACYBP
Species: Homo sapiens
Database: miEAA, NPInter mature

microRNAs (9):
hsa-miR-580-3p, hsa-miR-3143, hsa-miR-205-3p, hsa-miR-2053, hsa-miR-142-3p, hsa-miR-329-3p, hsa-miR-154-3p, hsa-miR-31-3p, hsa-miR-362-5p
